Factor: ESR1 (estrogen receptor 1) (part 12 of 19)
Species: Homo sapiens
Database: GTRD 20.06
Method: at least one ChIP-seq meta-cluster of the factor in the promoter, -1000 to +100 bp from the transcription start site

Bound genes, continued:
TUBB8P3 IGKV1-12 ENSG00000260657 ASB17 P2RX5 CDHR4 LOC105372173 KCNMA1 ZNF71 RAP1B ENSG00000267162 ENSG00000199927 WASHC5 C16orf78 ACD HADH RPL34P1 MIR6736 ENSG00000226856 ENSG00000271134 RNU6-886P TRIM43B AC022392.1 PMS2P4 ENSG00000259117
MKRN7P DHFR2 RPL36P8 RN7SL592P LOC105370887 ENSG00000228616 SNRPN ACSL5 MPO AL121578.3 LINC00609 FAM86B2 ENSG00000233099 POLR3A ENSG00000254070 HNRNPA3P2 ENSG00000225920 NR4A1 ENSG00000227183 LINC01907 MIR182 RNU6-536P RN7SL51P NCAM2 RNU4-35P
ENSG00000271490 ENSG00000283065 DDX51 EPHA3 TBX1 AL139420.2 DOCK2 ALKBH2 CNOT7 ENSG00000183981 CRYBA2 AC003102.1 ENSG00000244039 SBSPON LINC00506 AC138932.2 RN7SKP89 UTP6 CDK16 RN7SL72P ENSG00000230526 MTND5P27 ENSG00000283590 ZNF530 RSPH10B
IGLV3-10 APOLD1 ENSG00000214283 HYI-AS1 APPBP2 BPIFA1 PHOX2B-AS1 RWDD1 AC006003.1 MIR130A KRT8P31 OCLM MIR3663HG RN7SL335P MEX3D MT-CO1 ENSG00000232229 PLS1P1 ENSG00000200890 MTND2P11 LINC01028 LINC01511 ENSG00000266003 MIR596 TGFBR1
ENSG00000253817 ENSG00000223951 MIR4500HG IGFBP7-AS1 ENSG00000231888 RNU6-123P LINC02356 RNU7-134P ZNF620 RNU6-863P SLC38A3 LINC03109 ENSG00000255198 MTCO1P25 MIR4525 LAIR1 ENSG00000279015 ENSG00000268518 ENSG00000229886 SLC33A2 LOC124904880 SUSD6 AC008799.2 RPL31P48 AP1S3
RNU6-648P RNU7-50P ENSG00000268991 RNU7-28P ZBTB48 LOC122455340 ENSG00000262870 AL138830.1 ENSG00000239736 REM1 LRRC30 AC073133.2 TSPAN2 SNORD115-30 IGHV5-78 AC005726.1 UBE2Q2 ENSG00000262074 SDHBP1 AP000290.1 AL353801.2 FNDC9 CLCNKA BNIP3P20 CDC14A
RPL9P12 RGS18 EEF1A1P16 ENSG00000279813 MIR320B1 CHD4 PYM1 AC006270.1 COL1A2 RAB40AL PNKD AC104083.1 RNA5SP501 GUF1 AC134772.1 ENSG00000197376 ENSG00000283266 ENSG00000245958 RABL2B ENSG00000259652 ADGRG6 CCDC184 RYR3 RASAL1 IGSF11
MAPK1IP1L GFRA4 ENSG00000244627 SLC17A4 AL133304.3 LOC107986375 AL592295.4 LINC03129 ARHGAP20 IGHV3-22 PPP2R1B MIR4506 AC007566.1 ZNF195 ENSG00000278638 NDUFA2 ENSG00000259099 AC092125.1 ENSG00000265818 GABPA ENSG00000230184 ENSG00000223503 AC009902.3 GMFG RNA5SP524
IGLV3-27 AL035252.3 GCLC-AS1 PALM2AKAP2-AS1 CHKB-DT AGTPBP1 HSPB3 PYGL SLC25A5P5 BARD1 ENSG00000249743 ENSG00000177418 ZDHHC2 RN7SKP227 DCLRE1C MTCYBP11 AF212831.1 FUCA1 AC021483.1 HSPA12A PSMC2P1 TTC23-AS1 CLEC18C ENSG00000227063 GNRHR2P1
AC233702.9 ENSG00000236347 AL500522.1 OLFM4 AC005999.1 ENSG00000253698 DLAT MEMO1 CHRM3 RN7SL680P FTSJ3 KCTD18 LINC02284 PRRX1 RN7SL371P OR6Q1 GOLGA6L9 AC148477.2 RNU6-451P VN1R40P ENSG00000214646 PRKAR1AP1 ENSG00000214889 RBBP4P2 AC108727.1
MIR5682 TRAF2 AL451164.1 AL135818.2 ENSG00000283010 MIR4734 OLMALINC ENSG00000252136 FDX2 SH3BP5L STXBP5-AS1 RPL23AP54 PCBP2-OT1 ASAH2B AC027682.4 ADAMTSL4 LINC00051 METTL24 PELI2 AC007991.3 AL161785.2 FUT3 NDUFA6 RAB37 AL136369.2
AC135178.6 ENSG00000248229 AC026585.1 ENSG00000248574 AL161938.1 GGT1 ENSG00000253135 ENSG00000260608 VTCN1 EHBP1-AS1 STX5-DT ZNF761 NUP62 UGT1A12P NDUFS1 AC093458.1 RNU4-22P LOC105371993 RHOH MTND6P3 ENSG00000232525 CPED1 RPL7AP75 ENSG00000212789 ENSG00000241464
RBM28 LINC02069 OXTR OR5AN2P EGFL7 RHBDL1 PSPC1P1 AL360169.2 CLDN6 MT-ATP6 ENSG00000273142 RNU6-1066P DAPK3 AC133919.1 AC114814.1 MIR4719 AC026124.1 CEP95 B3GNTL1P2 AC003087.1 ENSG00000229738 AC087399.1 ENSG00000279448 GBA1LP LOC100533643
Z93241.1 ENSG00000275312 ENSG00000271418 IGHJ2 C12orf56 AC078788.2 KCNG2 ENSG00000253993 AL441943.2 RNU6-323P KLHL36 RPL19P19 TPRG1LP1 MIR6868 GPIHBP1 ENSG00000270562 F11R MIR4282 PKD1L3 RALYL TRAP1 SAMD15 CDKN2A ICOS H1-10
COL11A2 FCRL4 TRAJ8 AKT1 AC011396.1 LRP2BP SLC12A2 AC084125.1 ANKRD36B LIAT1 ENSG00000229046 LINC01902 LRRC4 NOL6 AC008738.3 ZNF480 ZMYND8 MYPN THEMIS2 ENSG00000252804 DOT1L-AS1 ZNRF3-AS1 RPL31P53 MIR5692B PLK1
STX18P1 C3orf52 AC004702.1 RNU6-1290P AC011466.1 MAT2A AC078842.2 C1orf74 ABI3BP AC007370.2 RNU4-14P ENSG00000226284 GPR142 PTPRJ GAS2 OXLD1 ENSG00000271853 ENSG00000228040 RN7SL423P FAM131C2P Z97198.1 RN7SKP115 ENSG00000236146 MSMO1 PDCL2P1
ENSG00000279276 CNPY2 ENSG00000258623 ENSG00000206168 RNU6-744P LITATS1 AP000915.1 NLRC5 UPK2 RNU6-793P MIR4327 MIR4431 DNAJA1 ENSG00000234896 ENSG00000277941 TSC1 CRK ENSG00000263749 CSGALNACT1 AL445248.1 ENSG00000255001 RNA5SP283 NECTIN2P1 SNORD73A PPIH
ENSG00000229647 SDS BLK ENSG00000225938 THUMPD3 HINT3 MRPL57P7 ENSG00000229609 SLC6A2 OR4D2 AP003170.3 ENSG00000233264 KMT2C ENSG00000273433 LOC105374088 ENSG00000281325 ENSG00000279176 LOC124904756 ENSG00000279238 ENSG00000234713 DNAI7 AC131009.3 ATP6V0E1P1 TMEM106A SNORD50B
LTAP1 RNU6-44P ENSG00000274740 BST2 SCGB1A1 SLC34A2 MTCO1P39 ENSG00000270679 UBE2G2 LOC391798 DEPDC1 ENSG00000277188 RRAGC RXRA ENSG00000258017 TMSB10 AL121829.2 JCAD MIR335 ENSG00000269761 ENSG00000227934 AHCYP7 TRIM60P16 RNU6-934P ENSG00000184188
HSPA13 AL008729.2 AC008555.1 GLYCAM1 SRMS PLIN2 SLC16A8 AC025265.3 FBXO30 ENSG00000225935 ENSG00000274922 LINC02361 LYPD6 AC026470.3 ZNF616 LOC124904154 LINC02369 PPP1CC NTMT1 SNORD45B MT1H RNA5SP399 ENSG00000230703 AL161757.2 PTTG1IP2
RNY4P24 AC104117.3 PPIAP45 OSBP GABRA6 IGHV7-27 WFIKKN2 ENSG00000260289 CDC42EP5 MIR3681HG ZNF56P MZB1 LINC02097 KIRREL1 IGHG1 AP000879.2 FO680682.1 FITM2 ENSG00000254106 MTND1P22 ZNF331 ENSG00000228154 AL139317.3 USP5 RPL27P3
BCL10 DUSP5 ENSG00000259572 GRP MIR194-2HG MIR5093 REEP1 RAPGEF6 RGS9BP ENSG00000230750 HOXB3 RN7SL49P ENSG00000253395 LOC124904411 ENSG00000226158 ENSG00000253923 GRIK1 RGPD3 ENSG00000231060 SAMD9L LINC02674 MTND1P34 UQCRBP3 ENSG00000235782 ENSG00000280124
RNA5SP280 AP000255.1 CUL5 AC243585.2 HK2 TNFSF18 AL355075.1 LOC100418888 LOC100420800 ENSG00000236292 ENSG00000279348 ACOT9 ENSG00000238108 RPS5P2 NUMA1-AS1 LINC01432 ZNF595 MALRD1-AS1 LOC100419046 SLIT1-AS1 AL135910.1 TMEM167B BGLT3 IRX2 MTND4LP30
RPL37P25 MTATP6P18 AL450344.1 ENSG00000274777 ENSG00000174403 LOC100132280 ENSG00000273637 AC087894.2 ATP6V1G1P2 AC121333.1 ENSG00000255432 OR6C7P LPCAT4 AC097358.2 RN7SKP104 AL512506.1 NDUFA9P1 ENSG00000227621 USP20 AC007557.1 SMC1B NTAQ1 AC105275.1 SMARCA4 AC002347.2
RN7SL728P TLDC2 SPSB1 RNU6-353P ENSG00000253822 ENSG00000214222 LINC01502 CHMP1B2P LINC02423 AC005962.1 RHBG ENSG00000198134 CHERP TARS1 MIR548AT AL132796.1 LOC124908064 AC083864.1 PTGER1 SLC13A1 ENSG00000250016 RAB33B-AS1 CTIF ANKHD1-DT MIR3123
AC087588.2 MASTL AL645941.1 PAPPA PDS5B ENSG00000236216 ENSG00000261884 ENSG00000177822 RPL26P2 CYP2G1P ATP2B1-AS1 UTP14A AC015912.3 MIR124-1HG AL023803.2 SRGN ESRRB AC138761.2 NUBPL LOC102724877 UNCX SGMS2 EXTL2 AC008761.1 ADNP
SCARB2 PSMD2 MTM1 AP001062.2 ENSG00000249068 MIR493 RPS28P5 AC009478.1 ENSG00000283686 AC012178.1 AC009509.4 LLGL2 ENSG00000222174 LRRFIP1 ENSG00000250891 ENSG00000271222 LRRK1 HBEGF AC131211.1 GJB7 LOC124904152 LOC105372266 SYNC MTHFD2P3 ADH6
LARGE-AS1 KRAS ENSG00000246451 ENSG00000229723 ENSG00000276116 CALML4 RN7SL214P RN7SL636P ERN2 LINC01892 CSAG4 BAAT GPRC5B MIR655 ENSG00000253258 RPS16P6 AC092687.1 WDCP DHRS7C ENSG00000279083 AC022733.2 SRSF4 RD3 KCNG4 LINC00839
LOC105372969 OR5G5P TUBA3D GORAB AL035250.1 LINC02201 PGBD3P4 KRT9 LOC124903026 NFE2 LOC646112 SLC24A3 PKNOX2-DT STK38 ENSG00000281192 AC100791.3 RNU6-953P RNU6-244P C1QTNF7 ENSG00000237887 ABHD16A IGF2BP2 AL359979.1 ZNF853 ATP6V1A
IBTK HGF CDK10 ENSG00000232046 MYZAP ENSG00000225511 LCMT1 AL359715.3 AC079414.3 AP000915.2 ENSG00000283138 GSN ZNF503 AP003119.1 ENSG00000279841 YY2 TIMM29 AC087521.3 TIAM1-AS1 AL355581.1 ENSG00000214857 BRI3 AC084018.1 ENSG00000256615 B4GAT1
ENSG00000224565 MFN2 ENSG00000231162 ENSG00000278934 NDUFB4P9 HBAP1 HNRNPF ENSG00000225473 ENSG00000253536 ENSG00000233402 GUCY1A1 MCF2 AFP TARDBPP2 RNA5SP333 ENSG00000232115 AIM2 DUX4L33 ENSG00000260282 SAMD5 ENSG00000213149 ENSG00000250986 RN7SL493P LINC02387 HEATR4
RNU6-831P ENSG00000226507 TEN1 MIR4747 LINC02662 LINC00564 NCAN RASGRF1 ENSG00000219619 RNA5SP472 AC003986.3 RBBP4P4 LTV1P1 ENSG00000118976 ENSG00000278004 LOC124906148 KCNG1 ENSG00000219549 RNA5SP344 ZNF271P ENSG00000232725 MCM7 CYP8B1 RPL18P10 HMGCR
AL049812.2 MIR411 RELB ALOX5 ENSG00000248635 SCN10A HMGB1P34 EOMES BAZ1B GOLGA3 PIGA AC091059.1 CASC18 ENSG00000258592 LINC01399 ENSG00000224136 AL356218.1 DDI2 RPS15AP30 LINC02314 ENSG00000233820 MAST1 AC090023.2 AC006960.2 SF3B1
WDR72 AL021153.1 NLN RNU2-61P PLEKHG7 ENSG00000229036 PRAMEF2 CRYGD AL442071.1 ENSG00000251378 HRH1 DDX25 ENSG00000205424 ENSG00000253493 AC012339.1 ENSG00000257331 ENSG00000279199 RN7SL284P ENSG00000251967 PMS2P2 RNU6-507P ENSG00000266155 ENSG00000259962 ENSG00000234200 BRD7P7
Z99758.1 USP6 HEXA-AS1 ENSG00000280251 TCF7L1-IT1 RNU5F-8P ENSG00000276386 RNU6-411P AL080316.1 ENSG00000242390 RNU6-220P AC082651.4 AC009686.1 MTND4P2 LINC02891 EMC2 CUL4A RPLP2 GIMAP1-GIMAP5 ENSG00000226804 ENSG00000253920 YAP1-DT MTR SCUBE1 LINC01413
NIPAL3 RNU6-582P RNA5SP488 OR7E99P SOHLH1 ENSG00000233644 KRTAP5-7 RNF8 AL031651.1 SLC25A52 RXFP2 IMPA1 ADAM3A DTNA-AS1 RNA5SP338 LINC02742 AC010336.2 FAM133GP RNU7-41P KNDC1 ENSG00000216307 EPC1-AS1 CDC25B TLR12P B3GNTL1P1
AC004471.2 ENSG00000231881 ENSG00000280211 PHKG1 SMC4 ENSG00000269014 LINGO1-AS3 OTULINL RPL6P12 CX3CL1 RSPH1 CFAP99 RPL35AP22 FGG NECTIN2 TMEM183AP4 RPL7AP63 ENSG00000227710 RN7SL405P SUMO2P13 ATG4D ENSG00000271589 HPN-AS1 AL391704.2 DENND3-AS1
LINC01607 JARID2 LOC101927661 NOP56P2 ENSG00000264148 SNORA64 ENSG00000223873 RNU6-351P AOX1 AC012254.1 ENSG00000280277 ENSG00000280414 ENSG00000250515 PRICKLE2-AS3 RRP9 ENSG00000227563 SERTAD2 AL138921.2 ZNF615 OR10X1 AC021678.2 ENSG00000248350 SNORA13 RAB8A AC007495.1
TADA1 GPR179 PRAC2 SMNDC1 SKP1P4 GCH1 FOXP1-AS1 MIR548AE2 RNA5SP123 LINC02167 IGHV3-62 FALEC AC026320.1 AC008764.6 ENSG00000229338 ENSG00000268797 ZCCHC12 RPL21P62 AC103726.1 ENSG00000280157 TPSG1 ENSG00000277572 SRRM1 DDX19A-DT RENBP
HCCS H2AJ SEC24B COX6B2 ENSG00000271657 ENSG00000235901 ENSG00000234705 LOC124900916 SNX25P1 OR13D2P RAB6A EFS RPS26P24 EDRF1 RNU6-643P CLIP4 MIR6715A PLEKHG3 KRT18P58 MIR7845 LGALS13 MIR6720 IGHD4-23 ENSG00000276107 RAB2A
ENSG00000270359 LOC101928733 C6orf120 LINC02963 LOC124904381 SOD1P1 LOC100130612 IGSF8 ENSG00000280120 AC016027.2 ZDHHC8 S100A9 ENSG00000235303 AC105935.1 ENSG00000280245 HPD KIR2DL3 AC011518.1 AC002059.1 ENSG00000256293 KLHL42 CAB39L MAEL MTOR ENSG00000279136
INCENP LOC100422622 LOC105379030 RPL23AP31 RNU6-609P ENSG00000241439 CCDC34 RNA5SP52 HACL1 NHS RNF112 AC009120.5 ENSG00000258421 MRGPRX10P AC005538.1 ENSG00000267157 SSPOP MIR4290 DENND10 AC233280.1 ZNF248 ENSG00000250398 ENSG00000237082 RN7SKP172 RNA5SP125
RPS15P6 CSF1 LSINCT5 ENSG00000226199 KCNH2 LOC105372068 LINC02920 MIR4429 ENSG00000228512 ENSG00000261263 MIR552 CEP128 ENSG00000248740 ENSG00000283396 ENSG00000271072 PMS2P3 LOC100128939 ENSG00000212127 SNORD115-4 LCP2 ENSG00000223725 TMCO6 ENSG00000116957 RNU4ATAC14P SDHB
NAALADL1 RNU6-1162P CTAGE11P ZMPSTE24 RAB9B ENSG00000259515 ENSG00000125899 ENSG00000278797 ENSG00000211829 LIPT2 LAMP3 IGHJ3 MIR873 ENSG00000205534 DPP7 ZDHHC22 ENSG00000234685 RABIF ADISSP AC016822.1 ATG16L1 ENSG00000223672 C5AR1 ACRV1 ENSG00000258648
CD44 ENSG00000236936 PNISR ENSG00000250017 ENSG00000274915 ENSG00000257289 CSNK1A1 RBP5 ENSG00000277500 SAA4 BNIP1 ENSG00000235629 AC009831.1 LINC01931 ENSG00000267120 ENSG00000271235 AC005972.1 GTF3C6P3 AC073896.5 ANPEP ENSG00000268153 PPIAP51 MIR6809 ANXA13 NEU1
ENSG00000278234 LOC107985433 AL355095.1 RPS19 TSHZ2 AMER3 DAP-DT LINC01969 LINC00457 ENSG00000236861 STAB2 AL355076.2 KRT8P28 ZNF347 RNU7-42P MTND4LP2 ANKRD22 ENSG00000257520 RNU6-41P MIR7154 ENSG00000202344 SPATA13-AS1 MAPK9-DT AL121761.1 ENSG00000251250
RNU6-1083P ENSG00000231503 AC079380.1 B4GAT1-DT PSME2P6 MRPL40P1 SNORA17A ENSG00000237854 ZNF433 RNY4P7 MYF6 RPPH1-2P RTL8C POU1F1 FBN3 ENSG00000250417 TCEAL2 PTGS1 ENSG00000224452 AC007656.2 FAM9A NSF TCEANC2 ENSG00000275503 ENSG00000230706
NUDT16L1 AC008662.2 ENSG00000250914 CNN2P6 MRPL58 SNHG18 SLC17A5 ENSG00000213403 AC004520.1 ENSG00000253832 RCC2 ENSG00000230946 AC091027.2 DNAH2 MRPS36P5 SNORD32B YWHAG ENSG00000249014 MIR1471 LINC00499 FSTL4 OR6K4P SPECC1 ENSG00000234062 ENSG00000258074
TRAF1 LRRC41 ENSG00000280183 RPS10P10 AC133552.5 KRTAP9-1 ENSG00000227008 ENSG00000259257 CTSF ENSG00000224888 DNAJB3 ENSG00000279565 ENSG00000205412 LINC01210 AC118653.1 AC010271.2 TRGV3 C1QTNF9B RNA5SP198 CPA4 ENSG00000241069 ENSG00000273512 AC132219.1 AC003992.1 ENSG00000227121
RNVU1-15 AC008737.1 SNCA-AS1 ENSG00000214045 LOC124900230 ZC3H12C ENSG00000234274 LOC101928796 HNRNPA1P57 MEIKIN ZBTB9 APLNR DEFA9P AC244131.2 RN7SL454P ENSG00000253455 ENSG00000280357 ENSG00000278055 ENSG00000237753 MYO1D AL646090.1 AC096921.2 LOC107985126 AC079174.1 ENSG00000276514
UBTFL10 ENSG00000239552 AC061961.1 OGG1 NPAS3 ENSG00000235035 ENSG00000218748 LINC02639 LOC100652758 MIR4537 CFAP300 RHOF PI4KA MIR498 AP005357.1 RPL31P55 AC096721.1 PUS10 RNU6-230P ENSG00000242267 ENSG00000273472 ENSG00000279220 LINC01259 TAS2R62P HMG20A
ORAI1 FUNDC2 ENSG00000282907 PSMB3 GNG12-AS1 ENSG00000235015 MT-ND3 ENSG00000272502 EIF3KP2 ENSG00000176998 AP001486.2 AL136984.1 AL162632.3 PNN-AS1 ERN1 MTCO3P11 ENSG00000276048 RNF123 HLA-V ENSG00000241456 ENSG00000247134 SLFN13 COL25A1 GTF3C3 GPR79P
PHACTR4 SLC25A21-AS1 CSNK2A2 AL138916.2 RBM22P7 MRPS35 PSMD1 TPO ENSG00000232835 SDCBP2-AS1 LOC101928196 ENSG00000278933 LOC100533634 ENSG00000237438 LOC100505942 IGLC3 ENSG00000225071 PTCH2 ENSG00000263020 RNU1-141P LOC100419624 ENSG00000234500 SIX5 ENSG00000232959 SERPINB9
TRPC5 ACOT7 AC011595.2 SPACA6-AS1 AC079949.1 FAT1 RN7SL418P ENSG00000220154 RN7SL464P FARS2-AS1 7SK P2RY1 C10orf143 ENSG00000267634 GLS GUCY2GP PRCP ENSG00000229455 RNF220 CCDC178 ENSG00000250560 HSD17B1P1 MIR4433A SNRPA1-DT LOC124900377
CNTFR-AS1 AC010424.2 ENSG00000267426 AC087286.1 OR5H7P ARMC1 ARB2A ENSG00000279125 HNRNPA1P17 PIP4K2C TRAM2-AS1 FGFR3P4 ENSG00000223498 PEX1 BOD1 C15orf62 LINC02202 PPEF1 ENSG00000231926 CEP44 RN7SL353P ENSG00000243518 LINC01837 LINC00504 RNU6-1224P
ENSG00000279598 RPL21P59 MIR30B MAPK8IP3-AS1 RNU6-331P ENSG00000225964 CD109 RNA5SP415 KLF6 KCNC1 C1QTNF1-AS1 MTCH2P1 BARX1-DT IL10RA FHIT SGSM3 AMOTL2 ENSG00000224344 ATRNL1 ENSG00000230191 TLX2 GRAMD2B ENSG00000258722 LOC105375268 ARHGAP45
TAFA2 DEFA5 LINC01433 PLEKHA3 ENSG00000234281 AL645939.4 NUDT19P5 YWHAQP7 MTRES1P1 AASDHPPT SLC60A2 WLS EXOSC10 ENSG00000249079 RNA5SP528 HS3ST6 FAM187B LOC100287148 ZC3HAV1L AP000432.1 FAM50B ENSG00000280240 MIR4296 UBE2E2 MIR181D
RPL34P10 MAGEB4 RNU6-1272P CYTH3 COX7B2 RNU1-56P DCTN6-DT PIERCE1 AC129915.3 ENSG00000241788 IPO8P1 CASQ1 ENSG00000270513 PPP1R13B-DT AC099524.1 ENSG00000229485 AC005632.3 ENSG00000225329 RPS15P7 PGLS-DT ENSG00000279995 ENSG00000260174 KRT18P16 MTRF1 SNORD82
TRBV5-4 ENSG00000267203 CILP2 MIR4777 TASOR ENSG00000255663 AL109614.1 CDH8-AS1 ENSG00000219622 ENSG00000279875 PTGES3P5 MIR3200 AC009686.2 UNC93A NME8 YAP1P1 ZNF135 ENSG00000232249 LOC100419644 OR52N3P GAL KRT18P32 MIR520D WWP2 ENSG00000279244
RPL17P23 BCAP31 ATP5PD ENSG00000264341 DGCR8 HBM GLI4 TSPO RNU2-29P PREX2 ENSG00000232618 ENSG00000249779 ENSG00000241721 ENSG00000234085 FNDC5 LOC124906002 LCE1A ENSG00000279227 LOC101928389 CD4 OR4C48P KCNJ12 AC090150.2 ENSG00000276940 CHTF18
ENSG00000223488 MYO5BP2 C1QTNF7-AS1 AGBL1-AS1 ENSG00000250815 AP001043.1 SF3B6 PRR9 AC026471.5 ENSG00000226032 AC017053.1 ENSG00000253691 ENSG00000278200 AK3 OLFM3 TAAR7P RFKP2 SAP18 KANSL3 SLC25A3 ENSG00000268742 FLJ12825 AC008632.1 ENSG00000236580 MLH3
FBP2 ENSG00000271631 AC027088.1 IFNE ENSG00000254309 EVI5L WASH2P AC004918.4 RN7SKP285 ENSG00000213786 AC122138.1 ENSG00000255960 RPN2 URB1 ENSG00000213253 YY1AP1 ENSG00000232925 ENSG00000229112 ENSG00000230068 LOC124906343 ZNF80 RNA5SP110 AC087897.2 SHISA2 LINC01409
CIT ATP6V1G1 SHC3 ENSG00000267858 AC093424.1 PSMD6-AS2 SEC22B ENSG00000237319 CD9 SPATC1L RNU6-387P LINC01775 SLC35G6 ENSG00000223478 LINC02749 RNU7-66P ENSG00000278948 ENSG00000279916 GGTA1 AC245100.1 RGS10 RNA5SP118 AC012065.4 ENSG00000225463 ENSG00000280034
ENSG00000251193 ST20-MTHFS GPR174 ENSG00000186493 OAZ2 ENSG00000220240 Z94721.1 ROR2 ENSG00000280275 ENSG00000233225 ENSG00000229595 SCARNA12 FXYD1 RPL23AP23 OSBPL10-AS1 AC241644.3 AC108868.2 ENSG00000278864 DMTF1-AS1 RUNX1T1 AC242426.3 FREM3 SH2D6 AC091078.2 RNU6-606P
ENSG00000270381 AL158032.2 ACER1 FAM120B RPS10P26 ENSG00000214559 KRTAP10-11 XPNPEP3 ENSG00000177855 CYP19A1 MIR4520-2 RAB3A MIR4263 AADAC LOC124900378 LINC00641 SMARCE1P2 ROMO1 SLC28A1 ENSG00000233189 ENSG00000240695 SHKBP1 VANGL2 LOC100419851 KIR2DS4
RN7SKP18 LRIG2 ENSG00000254275 ASB15 MIR337 ZFAND2AP1 ENSG00000232467 ENSG00000262953 PPP3CB AC008494.2 AC078851.1 AL365318.1 ENSG00000218018 TRIT1 ENSG00000233929 ENSG00000260678 CYP2A6 RN7SL752P SQLE AC009041.3 SH2D1B ENSG00000228935 AC018450.2 AC104564.5 PARD3
ENSG00000229345 PHYKPL RPL21P98 NRXN2-AS1 AC100836.1 ENSG00000253439 YWHAEP7 MT-RNR1 ENSG00000232281 IGHJ1 SNORA18 TPBG AL645941.3 RNF34 ENSG00000225674 LOC124902280 SNORA41B MIR6127 E2F6 ZNF829 WDR70 RN7SKP61 AGPAT2 TPRXL ENSG00000198106
THOC6 RNU6-680P LINC02249 RALGDS C10orf53 ENSG00000253477 MED27 ENSG00000197582 ENSG00000232624 AC006296.2 RNA5SP245 LOC105375148 OR1L6 RNA5SP493 SNHG1 AC018926.3 ENSG00000235579 ALG6 GALNT5 RPS5 SMIM23 RN7SL67P ENSG00000279862 ENSG00000224027 ENSG00000251142
RAD23BP3 PGA5 ENSG00000232610 AC034114.2 ZNF800 ENSG00000259827 ENSG00000237926 LINC02714 ZNF90 ENSG00000228685 AC095057.2 ENSG00000237180 LOC124900369 RAB4B GSS NDUFAB1 METTL27 IRF2 AF186192.3 FLYWCH1-AS1 MFHAS1 RNA5SP242 RNU1-47P AC092111.1 ENSG00000225869
NUCB2 ENSG00000272431 ENSG00000236858 ENSG00000230067 ENSG00000231170 ENSG00000251436 ENSG00000254286 FOXG1 SLC35F1 ENSG00000224916 RNA5SP444 EPOR ENSG00000200649 SNORA36C ENSG00000167807 DENND1C CRYGB ENSG00000235554 RPS9 RPS18P6 MTNAP1P1 SPINT1 NFYB AL133346.1 PROSER2
RNU6-1188P ENSG00000256159 MIR548H2 MIR490 AC020905.1 NEDD4 ENSG00000243766 ENSG00000215871 RNU6-1154P COG1 ENSG00000248764 ENSG00000279390 ENSG00000271149 LYL1 ENSG00000279097 AC113192.1 ENSG00000236807 GPATCH11 TRAF4 RN7SL801P APOH RARRES2 ENSG00000234283 ENSG00000267318 SRRM2
TNFRSF13C RNA5SP204 PRSS2 LINC00954 QTRT1 RPL7AP37 SLC26A6 ENSG00000228295 RN7SL383P ENSG00000254801 NPIPA5 ENSG00000277072 SLC2A3 AC115102.1 ENSG00000232594 LOC124900519 OR6C74 RNU6-1152P ENSG00000260010 ENSG00000256420 ENSG00000281676 AL023693.1 KREMEN1 HMGN1 PRPS1P1
SEC63 ENSG00000247570 MIR6503 AC108673.2 RNF223 ZNF687 RNU6-607P FBXO32 BABAM2-AS2 ENSG00000225851 EIF3EP1 CDCA7P1 ENSG00000272192 LINC01278 APOBEC4 RPL7AP20 NSUN6 ENSG00000229875 NUDCD1 GIMAP1 MED20 AC073046.1 SACM1L ENSG00000279128 ENSG00000229399
MUC22 AC009262.1 PJA2 ENSG00000271625 ISOC1 SAPCD2P4 RNU4-21P ZNF474-AS1 MAN2A1 ENSG00000279453 ENSG00000215464 AC027117.1 CACNA2D4 OR7E136P RNU6-434P LOC100130748 ENSG00000279059 SLAMF9 CMIP GTF2H5 YBX1P7 ERH TMEM223 AC078850.2 IQCF2
RGS4 PLAC8L1 ENSG00000231445 C11orf98P1 AC004982.1 RNU6-689P NUTM2A-AS1 ENPP7P8 MIR6801 AC008641.1 ENSG00000258044 AC091588.2 CYP3A51P PLBD1-AS1 TIMM17B ARHGAP44 MYO1B-AS1 PIK3CDP1 RPL7P54 MORN2 MLNR ENSG00000232370 LOC124906892 AC073316.1 CNIH3
LIM2 ENSG00000276722 CENPNP1 GLTP KRTAP20-4 GNG2 C1D AC106744.1 P4HA2 ENSG00000260051 TMEM33 TMEM235 PLXNA4-AS2 LOC100421775 MIR519A1 ENSG00000223513 RPUSD2 PPP2R2B TOM1L2 ENSG00000234147 MIR920 DHRS7 NEK10 AC026316.3 ENSG00000253290
NKX2-2 ENSG00000259496 AL513324.1 ENSG00000250350 IGHVII-26-2 KPNA4 QSOX2 AC079684.1 APBB3 OR52L2P ENSG00000259505 RNU7-48P AC009570.1 AC007663.4 ANKRD1 UGT2B26P MIR5694 ENSG00000278400 SNORD15B RNU7-156P RPL31P29 ENSG00000258477 DLGAP2-AS1 ENSG00000213999 KRT80
GPR61 AC007795.1 ENSG00000216560 NDUFV1-DT RNU6-923P CCDC117 MIR4686 CDIPT ANTKMT AL512625.2 PGAM1P13 SLC13A2 TAS2R50 QPRT ANXA2R AC022140.1 RN7SL317P ENSG00000222895 KCNK2 ENSG00000224857 MIR5000 RN7SL18P SDC1 CENPS-CORT NOC3L
WBP1LP1 AC008277.1 ENSG00000279945 ENSG00000235090 LINC00616 ZNF627 ENSG00000281042 TMEM163 PLK2 GPSM3 RNU4ATAC11P ENSG00000261821 ENSG00000218792 CRYGC TRABD2B EPHA10 DPPA3P7 RNVU1-26 LINC01770 OXT RNU6-982P ANXA7 LOC105369595 RNA5SP278 NT5DC2
MIR6833 TBPL2 PINK1 MTUS1-DT AC015961.1 ENSG00000162840 LINC01360 MSANTD3 ENSG00000231004 ENSG00000214003 IRAK3 MIR1-1 AL139130.1 AC092171.4 PITPNA-AS1 JMJD4 SNORA15 ENSG00000261711 CYYR1 PIWIL4 ENSG00000256661 FLRT1 ENSG00000280254 ENSG00000277708 CDYL-AS1
RN7SL236P METTL26 RNU6-100P AC130650.1 PRLR FFAR4 RN7SL586P SMNP ENSG00000259232 RNU1-132P ARL8B LOC100533787 KC877392.1 ENSG00000249745 SLAMF8 MIR5580 CWC25 AP4B1 PSME3 ENSG00000272237 ENSG00000237801 LINC02798 TERF1 UGGT1 PACSIN1
MTATP6P3 RPL32P32 BAALC ENSG00000231441 AC008738.2 RPL9P17 KRT17 RPL9P24 ACTBP1 RNU6ATAC34P RNA5SP396 ENSG00000283659 RNU6-1112P RNU6-110P AC079915.1 KRT33A AL450344.2 RN7SL148P ENSG00000280060 BLVRBP1 FAM225B AC002511.1 UBR4 ENSG00000239809 ENSG00000270484
AHCYP4 ENSG00000248693 TRIM26BP CCR2 ST3GAL3 ENSG00000259773 UCN CCDC191 AL031848.1 ENSG00000268412 SFTPD LINC02722 DLK1 LZTS1-AS1 MIR1226 TRBV21OR9-2 HAND2 ENSG00000184220 ENSG00000267417 RNA5SP219 RPL35P5 ENSG00000279121 UBE2Q1-AS1 LILRA5 OR2D2
LINC01370 LRP12 ENSG00000273870 TMEM252 ENSG00000268992 FNDC10 ENSG00000281490 RPL7P45 ARL4A LOC124905176 SLC6A20 ENSG00000225864 HARBI1 STT3A-AS1 ENSG00000230300 AC134043.2 TMEM191A SNORD116-20 AC009950.1 AP001458.1 AC100778.1 FZD2 NPM1P17 MIR4503 ENSG00000232101
ELOAP1 DONSON HOXB4 AC027343.3 AC114550.3 ENSG00000280326 SFXN1 CFL2 GIPR PRXL2C AC116914.1 RNU2-60P AC011479.3 MATN4 AC007620.3 ZNF3 ENSG00000237118 RBM41 AC104534.1 AL121672.3 ECSIT RPL17P48 DPF3 TSFM ENSG00000227938
LINC02902 AL355314.1 HYAL2 ENSG00000279017 AC118754.2 LRRN2 ENSG00000235534 Z82202.1 RNU6-1238P MIR4665 ENSG00000226744 HTR7P1 RNU6-88P ZFP2 AP001107.4 NAPB RNU6-1223P B3GALT2 MIR106B ENSG00000279532 MIR301B ALCAM LINC02757 AC139530.1 CYP26A1
SLC15A2 ENSG00000266289 ENSG00000230595 NCBP2AS2 ENSG00000242741 VCAN-AS1 HIF1AP1 ENSG00000268148 AC005082.1 KLHL15 LOC100131465 AC010735.1 ENSG00000255051 KRTAP19-3 RN7SL403P PDZRN3 AL390728.5 CYBRD1 AC079949.2 AC123595.2 RN7SL812P AC092673.1 FSD2 ENSG00000184068 SNORD65
RN7SL851P ENSG00000250145 ENSG00000179141 ENSG00000258399 RNU6-1241P SNRNP35 PCDH20 PCED1CP AC127024.2 ENSG00000232342 AGR2 ENSG00000227971 HCP5B FCRL2 ENSG00000225670 LOC124902479 CTH TFGP1 RPS29P26 SMIM14 TM4SF1 RPS27P27 COL8A2 ENSG00000225063 H6PD
CEP15 ENSG00000259032 PCYOX1L ENSG00000251548 AC027801.3 AC062020.1 HEXA ENSG00000242770 ENSG00000277694 LINC03152 RPL21P29 CSF2RA ZNF341-AS1 CLCN1 ENSG00000235924 ENSG00000241462 EIF3L AC105020.1 ENSG00000272896 LINC00698 MAP3K2 ENSG00000223824 BROX ECHDC3 SLC35B3
SPATA42 ENSG00000234644 C2orf68 ENSG00000252993 SNORD114-10 ENSG00000233975 RNU6-943P RN7SL630P S100A13 KIF3A ENSG00000232508 RN7SL404P ENSG00000231154 AC092069.1 ENSG00000244167 RNU6-414P AC107375.1 CCDC39-AS1 H3P29 AL359232.1 ENSG00000255875 AC010883.1 ENSG00000278650 ROR1 AL590408.1
RPEP6 FBRS CSGALNACT2-DT DEFB115 TAF3 AC004147.1 AC083862.2 FTH1P22 ENSG00000216425 RNU1-20P LOC101928994 ENSG00000268995 LINC02950 AL137784.2 AC010325.2 SCML1 AC012038.1 MIR4752 VIM CPXM2 RNA5SP503 U2AF2 RNA5SP432 DUSP13B RBSN
ENSG00000261618 ENSG00000259374 CEP131 ENSG00000273571 ENSG00000255639 ENSG00000275157 USP15 KIF27 AC009248.2 GTF2IP4 LOC124905951 CFTR ENSG00000269471 LINC00364 SAPCD2P2 AC006504.7 ENSG00000266397 ENSG00000268116 CHRNB4 ENSG00000251437 RECQL EPB41L2 MIR6892 PDF ENSG00000223782
IRF1 SLITRK2 ENSG00000263460 AGAP2-AS1 WIPF2 ENSG00000240219 COMMD5P1 COIL FSD1L FAM111B RPL7P60 SHF FLJ30679 ENSG00000231525 SPAG5 OR52B5P RPS27AP2 NLRP3P1 AC116348.3 RINT1 ENSG00000257164 ENSG00000270506 OTX1 IER5 RNU6-1041P
RPL4P5 ENSG00000224548 OVAAL LINC02131 AP1M2 ENSG00000276680 LOC101929372 LOC105375781 ENSG00000279536 AMDHD1 MIR2278 COL6A3 SCARNA4 PCDH7 STX16-NPEPL1 AC020703.1 ERAP2 MIR5590 NUTM1 SPTBN4 DUX4L34 ENSG00000251668 SFXN5 SYN1 LRTM1
FGF20 PLSCR5 GRWD1 SPARCL1 NDUFAB1P1 ENSG00000267986 TRUB2 AL589935.1 OR4A7P LOC105371200 UBE2D2 LOC105370460 ENSG00000261548 BEAN1 MIR557 ENSG00000183911 ENSG00000260680 ENSG00000221042 GBP3 PIK3C2A NRXN3 AC008268.1 TFG ENSG00000231516 AL356019.2
LINC00934 ENSG00000270301 CTSB ENSG00000256209 SP1 MIR523 LOC124900531 ABCF2 AC026782.1 CLDND1-AS1 ENSG00000271537 LMAN1L AC021134.1 PRTN3 HNRNPCP6 ENSG00000226779 FEM1A ENSG00000226230 RPSAP31 RPL7AP17 TUBA1C AL358334.1 ENPP7 ENSG00000250656 AL451070.1
ITGB1 RPL23AP29 GNA15 LOC105370109 ENSG00000261834 LOC100422225 ENSG00000249259 LINC02507 FGD4 CAMK2A ENSG00000255379 ENSG00000269473 RN7SKP212 ENSG00000220635 EXOG ENSG00000237057 ENSG00000277493 GPR4 AXL C4orf33 ENSG00000232809 RN7SL248P SCAMP4 AC019080.5 TRA2A
LINC00301 RTN4RL2 RPL36A XRCC2 PAX2 ENSG00000253966 SLC47A1 ADGRL2 GPX7 AC013452.2 PROM1 AC003682.1 ENSG00000260338 ZNF223 AL035701.1 RNU6-237P AC010329.1 AGT FERD3L RXRB SECISBP2 PPP4R3B-DT ENSG00000232503 TMEM97P1 ENSG00000237833
AC083841.2 ENSG00000220600 SNX25 RNU1-131P AL355310.1 PGAM4 ENSG00000215177 PSMD7-DT ENSG00000220666 LOC101926907 YIPF5 ENSG00000232059 SLC25A24 TRIM25 LINC02105 ATG7 ENSG00000251775 JPT1 RNPEPL1 NXF3 AC015961.2 DNAJB9 EIF4A2P5 TRBV5-5 MAN2A2
FASLG FZR1 MROH7 RN7SL813P EFCAB10-AS1 ITSN1 COMP LOC392787 AGL AC016396.1 ENSG00000248139 LIPC AC068672.3 AC112220.2 INPP5E LINC00629 LINC02260 STON1 COPS7B NCOR2 RNU6-1317P DPRXP2 AC098850.2 LOC100506937 ENSG00000224836
AC011603.3 RPL7P11 ENSG00000225505 AC078776.1 ENSG00000258851 TMEM190 TPRG1L TSR3 RNU6-1122P OTUD7B ENSG00000283198 DUSP4 PIP4P1 ENSG00000274934 ENSG00000230530 TUBB2B RNA5S11 AC068898.2 TCEA1 ENSG00000248409 ENSG00000249819 KCNJ8 MIR4258 TEX36-AS1 CADM1
RNU6-1114P AC124290.2 DNAJB6P1 UNC93B1 CCDC85A ENSG00000273712 IFT172 AC003666.1 ENSG00000242951 ENSG00000260765 ENSG00000258285 RN7SL734P MIMS1 ASAP1 ENSG00000226968 ABT1 ANKRD44-AS1 ENSG00000255155 B4GALT1-AS1 PDE11A-AS1 MARCHF9 ENSG00000221961 RNU1-43P RPL21P125 BECN1
GRK3 FCGRT AP003174.2 TIMM21 KIAA0825 RPL37AP9 AC003035.1 RPL12P25 ENSG00000281825 BRWD1P3 AC092924.1 CCNF PRH1 RNA5SP132 BAP1 FBXW2 ENSG00000279630 RN7SKP213 RN7SL19P NDRG2 RNA5SP428 ENSG00000274310 FBLL1 LRRC9 NEK7
SNORA57 SNORD52 KRT8P8 TPRKB AC006974.1 ENSG00000234800 ATP6V1B1 AL137003.2 GPR83 ENSG00000216364 OARD1 PRICKLE1 ENSG00000224471 AC012409.4 TRIM80P RAD21 ENSG00000279142 HIBCH MIR3150BHG ENSG00000263252 MTPN GNB5 RNU6-6P ENSG00000182057 SNORD43
